# puquitinib

Organism: Homo sapiens
Source: Probes & Drugs

Targets (8):
- PIK3CA (phosphatidylinositol-4,5-bisphosphate 3-kinase catalytic subunit alpha): inhibitor; biochemical pActivity 6.0
- PIK3CB (phosphatidylinositol-4,5-bisphosphate 3-kinase catalytic subunit beta): inhibitor; biochemical pActivity 6.02
- PIK3CD (phosphatidylinositol-4,5-bisphosphate 3-kinase catalytic subunit delta): inhibitor; biochemical pActivity 8.48
- PIK3CG (phosphatidylinositol-4,5-bisphosphate 3-kinase catalytic subunit gamma): inhibitor; biochemical pActivity 7.05
- PIK3R1 (phosphoinositide-3-kinase regulatory subunit 1): inhibitor; drug target
- PIK3R2 (phosphoinositide-3-kinase regulatory subunit 2): inhibitor; drug target
- PIK3R3 (phosphoinositide-3-kinase regulatory subunit 3): inhibitor; drug target
- PIK3R5 (phosphoinositide-3-kinase regulatory subunit 5): inhibitor; drug target
